DNA clamp loader activity
Homo sapiens, Gene Ontology annotations

Facilitating the opening of the ring structure of the PCNA complex, or any of the related sliding clamp complexes, and their closing around the DNA duplex, driven by ATP hydrolysis.

Identifier: GO:0003689
Synonyms: DNA clamp loading ATPase activity
Parent terms: is a ATP-dependent activity, acting on DNA
Aspect: molecular function
Evidence codes: IBA biological aspect of ancestor; IDA direct assay; IEA electronic annotation; TAS traceable author statement

Genes annotated directly (9):
- DSCC1 (DNA replication and sister chromatid cohesion 1): contributes to, IDA PMID:12930902
- RFC3 (replication factor C subunit 3): contributes to, IDA PMID:12930902; IBA | enables, TAS PMID:9488738
- RFC4 (replication factor C subunit 4): contributes to, IDA PMID:12930902; IBA
- RFC5 (replication factor C subunit 5): contributes to, IDA PMID:12930902; IBA
- RAD17 (RAD17 checkpoint clamp loader component): enables, IEA
- RFC2 (replication factor C subunit 2): contributes to, IDA PMID:12930902; IBA
- CHTF8 (chromosome transmission fidelity factor 8): contributes to, IDA PMID:12930902
- RFC1 (replication factor C subunit 1): enables, IEA
- CHTF18 (chromosome transmission fidelity factor 18): contributes to, IDA PMID:12930902; IBA

Complexes and other annotated entities (2):
- DNA replication factor C complex, RAD17 variant: enables, IDA PMID:14624239
- DNA replication factor C complex, RFC1 variant: enables, IDA PMID:9488738
